# heart morphogenesis

Organism: Mus musculus
Source: Gene Ontology annotations
Aspect: biological process
Evidence codes: IBA biological aspect of ancestor; IEA electronic annotation; IGI genetic interaction; IMP mutant phenotype; ISA sequence alignment; ISO sequence orthology; ISS sequence or structural similarity; NAS non-traceable author statement; TAS traceable author statement

The developmental process in which the heart is generated and organized. The heart is a hollow, muscular organ, which, by contracting rhythmically, keeps up the circulation of the blood.

Genes annotated directly (76):
- 3425401B19Rik (RIKEN cDNA 3425401B19 gene): acts upstream of or within, IMP PMID:38950288
- Abcc9 (ATP-binding cassette, sub-family C member 9): acts upstream of or within, IMP PMID:30089727; IGI with Kcnj8 PMID:31821173
- Abcg2 (ATP binding cassette subfamily G member 2 (Junior blood group)): acts upstream of or within, IMP PMID:22116099
- Aldh1a2 (aldehyde dehydrogenase family 1, subfamily A2): acts upstream of or within, IMP PMID:11245568
- Alpk2 (alpha-kinase 2): involved in, ISS; IEA; ISO
- Arid2 (AT-rich interaction domain 2): acts upstream of or within, IMP PMID:25299188
- Asxl1 (ASXL transcriptional regulator 1): acts upstream of or within, IMP PMID:24860998
- Asxl2 (ASXL transcriptional regulator 2): acts upstream of or within, IMP PMID:24860998
- Bmp4 (bone morphogenetic protein 4): involved in, IBA; IEA; ISO
- Bmpr1a (bone morphogenetic protein receptor, type 1A): acts upstream of or within, IMP PMID:17359964
- Cert1 (ceramide transporter 1): acts upstream of or within, IMP PMID:19139267
- Cfc1 (cryptic, EGF-CFC family member 1): acts upstream of or within, IMP PMID:10521397
- Chd7 (chromodomain helicase DNA binding protein 7): acts upstream of or within, IMP PMID:16207732 | involved in, IBA; IEA; ISO
- Col11a1 (collagen, type XI, alpha 1): acts upstream of or within, IGI with Col5a1 PMID:17029294
- Col2a1 (collagen, type II, alpha 1): acts upstream of or within, IMP PMID:7590256
- Col5a1 (collagen, type V, alpha 1): acts upstream of or within, IGI with Col11a1 PMID:17029294
- Dag1 (dystroglycan 1): acts upstream of or within, IMP PMID:19797173
- Dchs1 (dachsous cadherin related 1): acts upstream of or within, IMP PMID:21303848 | involved in, IEA
- Dchs2 (dachsous cadherin related 2): involved in, IEA
- Dlc1 (deleted in liver cancer 1): acts upstream of or within, IMP PMID:15710412
- Dvl2 (dishevelled segment polarity protein 2): acts upstream of or within, IGI with Dvl3 PMID:19008950
- Dvl3 (dishevelled segment polarity protein 3): acts upstream of or within, IGI with Dvl2 PMID:19008950
- Ephb4 (Eph receptor B4): involved in, IMP PMID:10518221
- Epo (erythropoietin): involved in, TAS PMID:20299672
- Epor (erythropoietin receptor): involved in, TAS PMID:20299672
- Fat4 (FAT atypical cadherin 4): acts upstream of or within, IMP PMID:21303848 | involved in, IEA
- Fgf8 (fibroblast growth factor 8): acts upstream of or within, IMP PMID:16696966
- Fkbp1a (FK506 binding protein 1a): involved in, IMP PMID:9461216
- Fkrp (fukutin related protein): acts upstream of or within, IMP PMID:27711214
- Flna (filamin, alpha): involved in, IMP PMID:17172441
- Flrt2 (fibronectin leucine rich transmembrane protein 2): involved in, IMP PMID:21350012
- Foxc1 (forkhead box C1): acts upstream of or within, IGI with Foxc2 PMID:16839542
- Foxc2 (forkhead box C2): acts upstream of or within, IGI with Foxc1 PMID:16839542
- Gaa (glucosidase, alpha, acid): acts upstream of or within, IMP PMID:9384603
- Gata4 (GATA binding protein 4): involved in, IMP PMID:17975667
- Hand1 (heart and neural crest derivatives expressed 1): involved in, TAS PMID:15509787; NAS PMID:17891141
- Hand2 (heart and neural crest derivatives expressed 2): acts upstream of or within, IMP PMID:11784028
- Htr2b (5-hydroxytryptamine (serotonin) receptor 2B): involved in, IMP PMID:9165122
- Insr (insulin receptor): involved in, IEA; ISO
- Isl1 (ISL1 transcription factor, LIM/homeodomain): acts upstream of or within, IGI with Smo PMID:16687132
- Kat6a (K(lysine) acetyltransferase 6A): acts upstream of or within, IGI with Tbx1 PMID:22921202; IMP PMID:22921202
- Kcnj8 (potassium inwardly-rectifying channel, subfamily J, member 8): acts upstream of or within, IMP PMID:30089727; IGI with Abcc9 PMID:31821173
- Kdm6a (lysine (K)-specific demethylase 6A): acts upstream of or within, IMP PMID:23028370 | involved in, IEA
- Lefty1 (left right determination factor 1): involved in, IMP PMID:9708732
- Mesp1 (mesoderm posterior 1): acts upstream of or within, IMP PMID:10393122 | involved in, IBA
- Mir1a-2 (microRNA 1a-2): acts upstream of or within, IMP PMID:17397913
- Mrtfb (myocardin related transcription factor B): acts upstream of or within, IMP PMID:17183527
- Msx1 (msh homeobox 1): acts upstream of or within, IGI with Msx2 PMID:17601530
- Mtor (mechanistic target of rapamycin kinase): acts upstream of or within, IMP PMID:25139234
- Mybpc3 (myosin binding protein C, cardiac): acts upstream of or within, IMP PMID:10532952; IMP PMID:10545522 | involved in, ISO
- Myl2 (myosin, light polypeptide 2, regulatory, cardiac, slow): acts upstream of or within, IGI with Slc8a1 PMID:15308581
- Ncor2 (nuclear receptor co-repressor 2): acts upstream of or within, IGI with Foxp2 PMID:18347093; IMP PMID:18347093
- Nipbl (NIPBL cohesin loading factor): involved in, IBA; IEA; ISO
- Nkx2-5 (NK2 homeobox 5): acts upstream of or within, IMP PMID:11784028 | involved in, IMP PMID:17234970
- Pbrm1 (polybromo 1): involved in, TAS PMID:20299672
- Pds5a (PDS5 cohesin associated factor A): acts upstream of or within, IMP PMID:19412548
- Ptch1 (patched 1): acts upstream of or within, IMP PMID:9262482
- Rxra (retinoid X receptor alpha): involved in, TAS PMID:20299672
- Slc8a1 (solute carrier family 8 (sodium/calcium exchanger), member 1): acts upstream of or within, IGI with Myl2 PMID:15308581
- Smarcd3 (SWI/SNF related BAF chromatin remodeling complex subunit D3): acts upstream of or within, IMP PMID:15525990
- Smo (smoothened, frizzled class receptor): acts upstream of or within, IGI with Isl1 PMID:16687132
- Sos1 (SOS Ras/Rac guanine nucleotide exchange factor 1): acts upstream of or within, IMP PMID:9030684
- Synpo2l (synaptopodin 2-like): involved in, IMP PMID:29206857
- T (brachyury, T-box transcription factor T): involved in, IBA; ISO
- Tab1 (TGF-beta activated kinase 1/MAP3K7 binding protein 1): acts upstream of or within, IMP PMID:12464436
- Tbx1 (T-box 1): acts upstream of or within, IMP PMID:15175244; IMP PMID:15190012; IMP PMID:16696966; IMP PMID:16914493
- Tbx2 (T-box 2): acts upstream of or within, IMP PMID:15459098
- Tbx3 (T-box 3): acts upstream of or within, IMP PMID:17473172
- Tgfb2 (transforming growth factor, beta 2): involved in, ISS; IEA; ISO
- Trex1 (three prime repair exonuclease 1): acts upstream of or within, IMP PMID:15254239
- Ttn (titin): acts upstream of or within, IMP PMID:16702235
- Uty (ubiquitously transcribed tetratricopeptide repeat containing, Y-linked): acts upstream of or within, IMP PMID:23028370 | involved in, IEA
- Vegfa (vascular endothelial growth factor A): acts upstream of or within, IMP PMID:10229225
- Xirp1 (xin actin-binding repeat containing 1): acts upstream of or within, ISA PMID:10021346
- Zmiz1 (zinc finger, MIZ-type containing 1): acts upstream of or within, IMP PMID:17967885
- Zmpste24 (zinc metallopeptidase, STE24): acts upstream of or within, IMP PMID:11923874

Genes annotated directly: involved in, IBA (4):
Ccm2l Mesp2 Tbx19 Bmp2

Further genes annotated to more specific terms (221):
Actc1, Acvr1, Acvrl1, Adam15, Adamts1, Adamts19, Adamts5, Adgrg6, Adprhl1, Ahr, Angpt1, Ankrd1, Ankrd11, Aplnr, Arl13b, Asb2, Atf2, Axin2, Bcl2l13, Bmp10, Bmp5, Bmp7, Bmpr2, C2cd3, Cav3,
Ccdc39, Ccdc40, Ccn1, Cdc42, Cited2, Cpe, Cplane2, Crkl, Ctnnb1, Dhrs3, Dicer1, Dll1, Dll4, Dnaaf1, Dnaaf19, Dnah11, Dsp, Dvl1, Edn1, Ednra, Efna1, Egln1, Eln, Emp2, Eng,
Eva1a, Ext1, Eya1, Fgf9, Fgfr2, Fgfrl1, Fhl2, Folr1, Foxf1, Foxh1, Foxn4, Fzd1, Fzd2, Gata3, Gata5, Gata6, Gja1, Gja5, Greb1l, Grhl2, Gsk3a, Has2, Heg1, Hes1, Hey1,
Hey2, Heyl, Hif1a, Id2, Ift172, Ift38, Ift52, Ift57, Ift88, Ihh, Ilk, Jag1, Jun, Kdm2a, Kif3a, Klk1b1, Lbx1, Lemd2, Lrp1, Lrp2, Lrp6, Ly6e, Mdm2, Mdm4, Med1,
Mef2c, Megf8, Mib1, Mical2, Mir17, Mir18, Mir19a, Mir19b-1, Mir20a, Mir452, Mir92-1, Mks1, Msx2, Myh6, Myh7, Myl3, Mylk2, Naglu, Nedd4, Nfatc1, Nodal, Nog, Nos3, Notch1, Notch2,
Noto, Nphp3, Npy1r, Npy2r, Npy5r, Nrg1, Nrp1, Nrp2, Nsd2, Olfm1, Ovol2, Parva, Pcdha9, Pdcd4, Pitx2, Pkd2, Pkp2, Plxnd1, Pou4f1, Ppp1r13l, Prickle1, Prox1, Psen1, Ptcd2, Rara,
Rarb, Rbm15, Rbm20, Rbp4, Rbpj, Robo1, Robo2, Rtn4, Ryr1, Ryr2, S1pr1, Sav1, Sec24b, Sema3c, Setdb2, Sfrp2, Shh, Shox2, Sirt6, Six1, Slit2, Slit3, Smad2, Smad3, Smad4,
Smad6, Smad7, Smarca4, Snai1, Snai2, Sox11, Sox17, Sox4, Sox9, Spry1, Srf, Stil, Sufu, Tbx20, Tbx5, Tcap, Tead1, Tead2, Tek, Tfap2a, Tgfb1, Tgfbr1, Tgfbr2, Tgfbr3, Thbs1,
Tmed2, Tmem100, Tnnc1, Tnni1, Tnni3, Tnnt2, Tpm1, Trp53, Twist1, Ube4b, Vangl2, Wnt11, Wnt16, Wnt2, Wnt3a, Wnt5a, Xirp2, Yap1, Zfpm1, Zfpm2, Zic3

Identifier: GO:0003007
Parent terms: is a animal organ morphogenesis; part of heart development
Child terms with annotated genes: cardiogenic plate morphogenesis (1); embryonic heart tube morphogenesis (71); outflow tract morphogenesis (88); endocardial cushion morphogenesis (38); cardiac chamber morphogenesis (155); growth involved in heart morphogenesis (6); apoptotic process involved in heart morphogenesis (3); atrial ventricular junction remodeling (2); cardiac muscle tissue morphogenesis (72); cardiac epithelial to mesenchymal transition (27); heart formation (18); cell proliferation involved in heart morphogenesis (2); cell adhesion involved in heart morphogenesis (6)
